# childhood onset GLUT1 deficiency syndrome 2

Organism: Homo sapiens
Source: GenCC gene-disease validity submissions

Genes (2):
- PRRT2 (proline rich transmembrane protein 2): supportive (autosomal dominant, Orphanet) PMID:22209761 PMID:22902309
- SLC2A1 (solute carrier family 2 member 1): strong (autosomal dominant, Genomics England PanelApp); supportive (autosomal dominant, Orphanet)

Identifier: MONDO:0012805
